Phenotype: abdominal 7 lateral trichoid sensillum lh2
Species: Drosophila melanogaster
Database: FlyBase phenotype annotations (phenotypic class, or the anatomical structure affected)
Description: Any abdominal lateral trichoid sensillum lh2 (FBbt:00002847) that is part of some abdominal segment 7 (FBbt:00000028).
Identifier: FBbt:00002854
Synonyms: abdominal 7 lateral sensillum trichodeum lh2
Parent terms: is a abdominal lateral trichoid sensillum lh2; part of larval abdominal segment 7

Genes whose perturbation gives this phenotype (1):
- Nrg (Neuroglian): Nrg<l10> (heat sensitive) PMID:9058324
